GO term: PR-DUB complex
Species: Drosophila melanogaster
Database: Gene Ontology annotations
Description: A multimeric protein complex that removes monoubiquitin from histone H2A. In Drosophila and mammals, the core of the complex is composed of Calypso/BAP1 and Asx/ASXL1, respectively.
Identifier: GO:0035517
Synonyms: Polycomb repressive deubiquitinase complex
Parent terms: is a PcG protein complex
Aspect: cellular component
Evidence codes: IBA biological aspect of ancestor; IDA direct assay; IPI physical interaction

Genes annotated directly (2):
- Asx (Additional sex combs): part of, IDA PMID:20436459; IPI with caly PMID:20436459; IPI PMID:30258054; IBA
- caly (calypso): part of, IDA PMID:20436459; IPI with Asx PMID:20436459; IPI PMID:30258054
